Organism: Xenopus tropicalis
Source: Gene Ontology annotations
Aspect: biological process
Evidence codes: IEA electronic annotation

Genes annotated directly (1):
- cd19 (CD19 molecule): acts upstream of or within, IEA

Further genes annotated to more specific terms (13):
tp53bp1, zfp36l2, tnfrsf21, inpp5d, sash3, tnfsf13, hmces, cd22, samsn1, XB5720005, ppp2r3c, gpr183.2, bank1

GO term: regulation of B cell activation
Any process that modulates the frequency, rate or extent of B cell activation.
Identifier: GO:0050864
Synonyms: regulation of B lymphocyte activation; regulation of B-cell activation; regulation of B-lymphocyte activation
Parent terms: is a regulation of lymphocyte activation
Regulates: regulates B cell activation
Child terms with annotated genes: regulation of B cell proliferation (5); regulation of isotype switching (2); regulation of B cell differentiation (4); negative regulation of B cell activation (3); positive regulation of B cell activation (7)
